Transcription factor: ZNF551 (zinc finger protein 551)
Species: Homo sapiens
Database: ChEA3 tissue library, hematopoietic
Content: genes co-expressed with the factor in samples of this tissue

Co-expressed genes (300):
RP11-17G11.1, CTB-60B18.23, AC068134.10, PSMC1P7, CGB1, RP11-58K22.2, UNGP3, GNPATP, ERCC2, SRRM1P3, PGM5P4, C15orf62, RP11-715I4.1, OXT, GSTM2P1, GSTM5P1, OR13D3P, RP11-630D6.1, RP11-174O3.1, PARP4P2, RPSAP42, NUS1P1, RP11-34P1.4, CASP10, C8orf33,
STKLD1, AD000671.6, TRAV8-5, BMP6, RP11-428L21.2, PFN1P4, TARS2, HNRNPUP1, SPRYD3, OR11H7, PGBDF, OR13C2, RP11-436J20.1, PIGY, RP11-494M8.1, RP11-193H5.2, PFN1P8, RP11-216N21.2, CTC-470C15.1, RPL23AP91, NTF3, ZNF500, ARHGEF3, RP5-1118D24.2, ZNF274,
EEF1GP8, RP11-885B4.2, FTLP5, RP11-254G11.1, AC009963.3, ZNF580, CACYBPP2, RP11-73B8.1, RPL23AP78, GLP2R, ZNF620, DDX10P2, RPL10AP5, RP3-525L6.2, ASB2, RPS4XP19, NUDT2, GCNT1P2, GOT1, ACTBP14, TUT1, DNMT3B, KY, COX20P1, FAM86C1P,
CTD-2384B9.1, ZCCHC4, CYCSP30, RPSAP76, RP11-678G14.5, NELFA, RINL, C11orf24, RP11-129B9.1, FAM110B, RP5-1099D15.1, MLIP, ADAM29, PXMP4, VTI1A, RP11-568J23.1, RP13-580B18.1, RP1-161C16.1, RPS4XP7, FAM197Y3, AKR1B1P1, PISD, KRT90P, ZKSCAN4, PKD1P6,
ATP5MC1P5, CCNJL, DAXX, SPTLC1P1, BEND6, AGGF1P5, TATDN1P1, HSD17B3, NFRKB, GOLT1A, AC019084.7, RNF14, ST3GAL3, RP11-516A11.1, RANP1, MORN3, RP11-544M22.13, RPS26P13, SNRPEP5, TTC3P1, SFSWAP, PGK1P2, RP11-286N22.8, CATSPER2, AC019129.1,
ADAM20P1, LLPHP1, BTF3P9, RGS6, OR5BT1P, CRYL1, KBTBD3, VPS25, EEF1GP5, SULT1C4, CCDC51, TDRD9, PHF20L1, RPL3P5, SH3GL3, STK25, KDM3A, STAC2, MSH5, RP11-346C16.4, AL022397.1, LRRTM2, AVP, ITPRIPL1, STX8,
TRAV8-3, FAM32A, OR10A3, RP11-163G10.2, COA3, RP11-643A5.1, RPS29P20, AC062016.3, RPS26P24, C1DP4, RP11-345J13.1, RP11-725G5.3, GSTM5, ANKRD20A2P, PABPC1P2, KRT18P1, EEF1A1P34, NUDT19P5, RP11-218F4.2, TSR1, RPL23AP11, RP11-229M1.2, SULT1C2P2, NELFCD, SERPINA6,
RP1-20N2.7, TINAG, RP11-510I21.1, RP11-474D14.2, RPSAP65, MLKL, E2F6P3, CIB4, KLF17P2, KRT18P57, PTGES3L-AARSD1, PNPLA1, EEF1A1P1, GOLGA6L22, GLB1L2, GPC6, RP11-810P12.6, BDH1, MTND4P30, RP11-849F2.10, C9orf85, LMNTD1, RP11-142I2.1, MOGAT3, PRMT8,
PTPN18, PGAM4P2, ATP5MC2P1, TF, THYN1, PCDHGA8, SPDYE17, OR4K11P, CEACAM16, RP4-592A1.2, CCDC172, SH2D3A, CTD-2206N4.4, PMS2P3, RP11-302I18.1, RANP6, DNAJC25-GNG10, PRDM7, AC079922.2, EXOSC5, MYT1L, RP11-281O15.7, HSPE1P9, FCF1P2, HNRNPA1P14,
RPS3AP4, RP11-570G20.1, RP11-234B24.6, CATSPER2P1, GSTT4, RP11-447H19.1, MEIS1, TCF23, RP11-416L21.2, ANKRD20A1, ETV5, AC007365.4, RP11-104D3.2, AC091633.2, PTCH1, RP11-383G6.4, RP11-613H2.3, RP3-412A9.15, TM4SF19, RPL7P38, SYNE4, ZNF114, ZNF773, EEF1A1P38, AMER2,
ZNF133, RP1-292B18.1, PACRGL, MTND2P11, OR10G9, GOLGA8K, CCNYL2, NPAT, ZNF512, STIP1P3, RP11-170M17.2, AC009967.3, RPS15AP1, RP1-261G23.4, CTA-440B3.1, ANGPT4, KCND3, RP11-941H19.2, NBPF20, RP11-629F19.1, MOK, RP11-390K5.1, FGL1, RP11-632C17__A.1, VIL1,
PLA2G10, AL034550.1, LINC03042, RP13-36G14.3, CYB561A3, AC006026.1, RPL7AP30, HNRNPA1P26, KRT18P6, CCNT1, SNRPCP3, COQ4, RERG, PPP5D1P, TMEM132B, SV2C, RP11-405L18.4, CTC-232H10.1, GUSBP4, AC016712.1, ACTG1P10, ISLR2, QARS, SLC60A1, ZNF599
